Transcription factor: ZXDC (ZXD family zinc finger C)
Species: Homo sapiens
Database: ChEA3 tissue library, breast
Content: genes co-expressed with the factor in samples of this tissue

Co-expressed genes (300):
OGFOD2, ZNF513, C5orf52, CUL9, RAB11FIP1P1, DIDO1, ZNF740, LUC7L, MCM3AP, MON2, RP11-30M20.1, SLC35E1P1, NR2C2, KLHL22, RP5-837I24.1, RP11-123N4.4, PHKA2, DIP2A, TEX22, PARP6, GJD3, NBEAL2, HECTD4, CTD-2192J16.20, RPL7AP65,
ESRP2, PLEKHH1, DDX17, LRRC14, HERC1, MDM4, EHMT1, ZFP3, SETDB1, TRRAP, LHX4, GMEB2, RP11-876N24.1, POGZ, IPPKP1, RP11-764I5.1, OR9G9, RP4-816N1.8, RP11-468E2.6, WASH5P, PAWRP1, SDHAP1, PCDHA12, RP11-64C12.9, ITGB7,
EDC4, RP11-357G3.1, CRAMP1, ASCL5, KMT2D, OGT, TMEM229B, Z84721.4, CDRT15P1, OR1L8, RP11-85L21.5, PEX16, POU5F1P2, H2AZP1, DUX4L12, MYBBP1A, GEMIN2P1, TBC1D3P6, PIK3R5, EEF1DP8, TRMT112P7, COX11P1, HCRTR1, DNAJC19P2, SAPCD2P2,
CEACAMP3, HTR6, RP11-31H15.2, AHCYP4, RPS12P27, BRD1, RP11-359P18.8, KRT78, ZFYVE9P2, HTT, RFKP1, RP11-368M16.5, RP11-453D16.1, SMG1, CTD-2509G16.1, ABT1P1, AC092568.1, IGHVII-30-1, H2ACP1, CSTP1, CRIPTOP7, RP11-59K5.1, ZSWIM8, AP000350.7, VGLL2,
GS1-388B5.5, OR13C6P, CH507-9B2.2, IGLV3-30, PCDHA2, RP11-73M18.11, TREHP1, OR6C3, AZIN2, SRIP1, SLC47A1P1, CCR9, RP11-261B23.1, RP11-793H13.10, MYH14, RP11-260A9.1, OSBPL7, TNP1, CREBZF, THAP7, SPATA3, RP11-5P18.11, UBA52P5, DRC4, ZNF687,
OR2W5, RP5-1025A1.2, NPFF, SCMH1, CDK2AP2P2, RP11-34H11.3, SPATA13, BUB1B-PAK6, IGHVII-31-1, KRTAP23-1, PAN2, SS18L1, OR7G1, JRK, E4F1, AP000457.2, OR1M4P, CCKAR, UBQLN4P1, RP11-332G1.1, CHCHD2P8, ZNF767P, RP5-879K22.1, ADCY7, GGA2,
TMEM247, RP3-431P23.2, PIEZO1, PATJ, SNX18P27, CIMAP2, MARK2P14, LL0XNC01-116E7.1, ZNF629, MTND1P26, AC006499.3, HAND1, ASH1L, OR10G3, AC008694.3, STX16-NPEPL1, SMG1P3, RP11-536C10.11, SNRPCP11, MTCO2P24, ZBTB40, RP11-467D10.2, RP11-314A15.2, SLC37A1, ENOSF1,
RP4-657M3.2, CCNT2, OR2S1P, LPAR2, NUP210, OR5M12P, STX16, IGLCOR22-2, DRC2, ZNF518A, TRBVB, SHANK2, RAB17, SALL4P5, FMO8P, ANGEL1, GPR79P, PDPR, ZNF574, GIGYF1, PRLHR, GOLGA3, RP11-326L9.2, SP1, SDHAP2,
ANKRD54P1, GGN, PRRC2B, EEF1GP7, GS1-388B5.4, RP11-218C23.1, KMT5C, SMARCD1, RP11-467H10.1, NUMA1, ATP6V0CP1, SLC35G4, RPS2P28, MROH1, NSD1, SPHKAP, REG3A, RBM33, PGS1, ZNF783, MYO5C, GGA3, ABCA5, NPEPL1, PHC3,
MSI2, DDX42, GRHL2, RSPO3, CHD6, SLC6A21P, OR2G6, RALGPS1, OR9G1, AC004069.1, MTCO1P51, TSNARE1, PATZ1, RP1-31B8.1, OR2G2, ZMYM2, KLK1, RP11-438F14.10, DUX4, RP11-670N15.2, CCNL2, MTCO1P28, IFNWP2, CCDC14, RP11-812E19.5,
UBE2V2P3, SRRM2, SPMIP10, FHIP1A, WI2-2334D6.1, CAPNS1P1, HMGN2P35, RBM12B, RP11-74M13.6, RP11-707O23.5, CFAP410, RP11-379K17.2, ACAD9, CH17-248H7.3, MAF, RP11-1277A3.2, ZNF512B, PABPN1L, PRLH, CDK5RAP3, CUL7, PI4KB, RP11-123G9.1, RP11-259G18.1, CREBBP,
PDX1, TUBA3GP, OTUD7B, PCGF3, PLCG1, PCNX3, DHX38, GCN1, CGN, BIRC6, ENTR1P2, DOP1B, KATNIP, MYH7, TSC1, PCNT, DMXL2, VPS13D, SH3BP2, RP11-340I6.4, MAST4, ZSWIM5, MTCO2P33, PIK3C2B, BPTF
